humanin receptor complex
Canis lupus familiaris, Gene Ontology annotations

A protein complex that acts as a receptor for the neuroprotective peptide humanin (HN). In humans the receptor complex is a trimer composed of CNTFR, IL6ST and IL27RA. HN binding to IL27RA and CNTFR induces oligomerization of the three subunits.

Identifier: GO:7770013
Synonyms: HN receptor complex
Parent terms: is a plasma membrane signaling receptor complex
Aspect: cellular component
Evidence codes: IEA electronic annotation

Genes annotated directly (1):
- IL27RA (interleukin 27 receptor subunit alpha): part of, IEA
